Cardiomyocyte, Heart
Mus musculus, CellMarker 2.0

Cell Ontology: CL:0000746
Papers: ALCAM (CD166) is a surface marker for early murine cardiomyocytes. Cells, tissues, organs 2007 (PMID 17409743) | Perforin-expressing cytotoxic cells contribute to chronic cardiomyopathy in Trypanosoma cruzi infection. International journal of experimental pathology 2009 (PMID 19878357) | FACS-based isolation, propagation and characterization of mouse embryonic cardiomyocytes based on VCAM-1 surface marker expression. PloS one 2014 (PMID 24386094) | Peptide-enhanced mRNA transfection in cultured mouse cardiac fibroblasts and direct reprogramming towards cardiomyocyte-like cells. International journal of nanomedicine 2015 (PMID 25834424) | M2b macrophages reduce early reperfusion injury after myocardial ischemia in mice: A predominant role of inhibiting apoptosis via A20. International journal of cardiology 2017 (PMID 28764858) | Single-Cell Sequencing of the Healthy and Diseased Heart Reveals Cytoskeleton-Associated Protein 4 as a New Modulator of Fibroblasts Activation. Circulation 2018 (PMID 29386203) | Mouse HSA+ immature cardiomyocytes persist in the adult heart and expand after ischemic injury. PLoS biology 2019 (PMID 31246945) | Transcriptomic Profiling of the Developing Cardiac Conduction System at Single-Cell Resolution. Circulation research 2019 (PMID 31284824)
Tissue: Heart
Condition: normal

Marker genes (26):
- Acta1 (actin alpha 1, skeletal muscle): experiment (PMID 29386203)
- Actc1 (actin, alpha, cardiac muscle 1): experiment (PMID 25834424, 29386203, 32431172)
- Actn2 (actinin alpha 2): experiment (PMID 25834424)
- Alcam (activated leukocyte cell adhesion molecule): experiment (PMID 17409743)
- Atp2a2 (ATPase, Ca++ transporting, cardiac muscle, slow twitch 2): experiment (PMID 29386203, 32243511)
- Cardiac troponin I: experiment (PMID 28764858)
- Cav3 (caveolin 3): experiment (PMID 31246945)
- Col1a1 (collagen, type I, alpha 1): experiment (PMID 32724455)
- Fabp3 (fatty acid binding protein 3, muscle and heart): experiment (PMID 35222420)
- Gja1 (gap junction protein, alpha 1): experiment (PMID 19878357, 25834424, 32243511)
- Gja5 (gap junction protein, alpha 5): experiment (PMID 31284824)
- Hand2 (heart and neural crest derivatives expressed 2): experiment (PMID 25834424)
- Mb (myoglobin): experiment (PMID 34152268)
- Myh6 (myosin, heavy polypeptide 6, cardiac muscle, alpha): experiment (PMID 29386203, 32243511, 33798451)
- Myl3 (myosin, light polypeptide 3): experiment (PMID 34152268)
- Nkx2–5: experiment (PMID 31284824)
- Nppa (natriuretic peptide type A): experiment (PMID 29386203, 32929989)
- Ryr2 (ryanodine receptor 2, cardiac): experiment (PMID 29386203, 32243511)
- Scn5a (sodium channel, voltage-gated, type V, alpha): experiment (PMID 31284824)
- SIRPα: experiment (PMID 31246945)
- Tnnc1 (troponin C, cardiac/slow skeletal): experiment (PMID 29386203)
- Tnni3 (troponin I, cardiac 3): experiment (PMID 32929989, 34152268)
- Tnnt2 (troponin T2, cardiac): experiment (PMID 33469230)
- Tpm: experiment (PMID 29386203)
- Ttn (titin): experiment (PMID 32243511)
- Vcam1 (vascular cell adhesion molecule 1): experiment (PMID 31246945)
